Organism: Drosophila melanogaster
Source: FlyEnrichr library GO Biological Process GeneRIF Predicted zscore
Set type: genes predicted for the term from their co-expression with genes already linked to it

Genes (12):
- hang (hangover)
- pzg (putzig)
- jumu (jumeau)
- fs(1)h (female sterile (1) homeotic)
- chm (chameau)
- Wnt5 (Wnt oncogene analog 5)
- pod1 (pod1 coronin)
- nito (spenito)
- Set8 (SET domain containing 8)
- ADD1 (ADD domain-containing protein 1)
- CoRest (CoRest)
- Prp40 (pre-mRNA processing factor 40)

Set: regulation of DNA binding (GO:0051101)
